Organism: Xenopus tropicalis
Source: Alliance of Genome Resources disease annotations
Evidence codes: IEA electronic annotation

Associated genes (1):
- ndufaf2 (NADH:ubiquinone oxidoreductase complex assembly factor 2): implicated via orthology, IEA based on NDUFAF2 (Hsa)

Disease: nuclear type mitochondrial complex I deficiency 10
A nuclear type mitochondrial complex I deficiency that has material basis in homozygous or compound heterozygous mutation in the NDUFAF2 gene on chromosome 5q12.1.
Identifier: DOID:0112075
Synonyms: MC1DN10; NDUFAF2-RELATED DISORDER
Parent terms: is a autosomal recessive disease; is a nuclear type mitochondrial complex I deficiency
